Organism: Homo sapiens
Source: miEAA, miRTarBase mature

microRNAs (2):
hsa-miR-192-5p, hsa-miR-215-5p

microRNA set: RDM1
